GO term: translational elongation
Species: Candida albicans SC5314
Database: Gene Ontology annotations
Description: The successive addition of amino acid residues to a nascent polypeptide chain during protein biosynthesis.
Identifier: GO:0006414
Synonyms: translation elongation
Parent terms: is a macromolecule biosynthetic process; part of translation
Child terms with annotated genes: cytoplasmic translational elongation (137); mitochondrial translational elongation (32)
Aspect: biological process
Evidence codes: IBA biological aspect of ancestor; IEA electronic annotation; IGI genetic interaction; ISS sequence or structural similarity

Genes annotated directly (11):
- ANB1 (translation elongation factor eIF-5A): involved in, IBA
- CAALFM_C113060CA (uncharacterized protein): acts upstream of or within, IEA
- CAM1 (translation elongation factor EF1B gamma): involved in, IBA
- CAM1-1 (Cam1-1p): acts upstream of or within, IEA | involved in, IBA
- CEF3 (translation elongation factor EF-3): acts upstream of or within, IGI with SGD:S000004239 PMID:1584022; IGI with SGD:S000004239 PMID:1626427; ISS PMID:1579463; ISS PMID:1584022; 2 more
- EFB1 (translation elongation factor 1 subunit beta): acts upstream of or within, IGI with SGD:S000000003 PMID:11130864; ISS PMID:8961551 | involved in, IBA
- EFT2 (elongation factor 2): acts upstream of or within, ISS PMID:10095118 | involved in, IBA
- TEF1 (translation elongation factor EF-1 alpha): acts upstream of or within, ISS PMID:1943704; ISS PMID:2180914 | involved in, IBA
- TEF2 (translation elongation factor EF-1 alpha): acts upstream of or within, ISS PMID:1943704; ISS PMID:2180914
- TEF4 (Tef4p): involved in, IBA
- TUF1 (translation elongation factor Tu): acts upstream of or within, IEA

Further genes annotated to more specific terms (165):
tD(GUC)5, tW(UCA)1mt, tS(GCU)1, tF(GAA)6mt, tM(CAU)3, tE(UUC)8mt, tF(GAA)3, tV(UAC)2mt, tA(UGC)1, DOM34, tK(UUU)6mt, tC(GCA)2, tP(UGG)1, tV(AAC)4, tA(UGC)3mt, tK(CUU)1, tS(CAG)1, tW(CCA)2, tL(AAG)2, tL(CAA)3, tG(GCC)1, tK(UUU)7mt, RPP2B, tL(UAA)1, tN(GUU)5mt,
tE(UUC)3, tI(AAU)1, tA(AGC)3, tK(CUU)2, tV(CAC)1, tT(UGU)1, tL(UAA)7mt, tT(AGU)3, tA(AGC)7, tK(UUU)4, tS(UGA)3, tK(UUU)1, ASC1, RPP2A, tQ(UUG)3, tL(CAA)4, tS(AGA)4, tT(CGU)1, tL(UAA)5, CAALFM_C207610CA, tD(GUC)8mt, tE(UUC)7, tI(GAU)1mt, tH(GUG)1, tG(UCC)2,
tF(GAA)1, tL(CAA)5, tL(CAA)2, tR(UCU)4, tL(AAG)1, tV(AAC)2, tR(UCU)2, tQ(UUG)1, tR(UCU)5, tT(UGU)4mt, tS(AGA)1, tS(GCU)2, tT(AGU)4, tN(GUU)1, tI(AAU)2, tN(GUU)3, tS(GCU)3mt, tV(AAC)3, tL(UAA)2, tS(CGA)1, CAALFM_CR03330WA, tL(UAG)1mt, tL(CAA)6, tQ(UUG)5, tL(CAA)1,
CAALFM_CR01820WA, tG(UCC)3mt, tS(UGA)2, tS(AGA)2, CAALFM_C704260WA, tR(CCG)1, tI(UAU)1, tY(GUA)4, tF(GAA)4, tE(UUC)1, tR(UCU)1, tP(UGG)4, tE(UUC)4, tD(GUC)7, tF(GAA)2, tN(GUU)4, tT(AGU)6, tH(GUG)5mt, tD(GUC)4, tK(UUU)2, tW(CCA)1, tT(UGU)3mt, tH(GUG)4mt, tR(CCU)1, tY(GUA)2,
tR(ACG)2, tQ(UUG)4, tP(UGG)5, tD(GUC)2, CAALFM_C601350WA, tV(AAC)6, tY(GUA)3, tI(AAU)4, tG(UCC)1, tL(UAA)4, tE(UUC)6, tG(GCC)6, tE(UUC)2, tN(GUU)2, tR(UCU)3, tI(AAU)5, tG(GCC)2, tM(CAU)2, tK(UUU)3, tR(ACG)1, tG(GCC)4, tP(UGG)2, tR(ACG)3mt, tF(GAA)5, tE(CUC)1,
tP(UGG)3, tG(CCC)1, tK(UUU)5, tS(UGA)1, tE(UUC)5, tM(CAU)5mt, tH(GUG)3, tM(CAU)6mt, tY(GUA)5mt, tT(AGU)1, tD(GUC)3, tS(AGA)3, tM(CAU)1, tE(UUC)9mt, tA(AGC)2, tV(UAC)1, tL(UAA)3, tM(CAU)4, tA(AGC)1, tV(AAC)5, tD(GUC)6, tA(AGC)4, tA(UGC)2, tG(GCC)3, tV(AAC)1,
tC(GCA)3mt, tP(UGG)6mt, tQ(UUG)6mt, tI(AAU)3, tR(UCU)6mt, tQ(CUG)1, tA(AGC)5, tY(GUA)6mt, tC(GCA)1, tT(UGU)2, tL(UAA)6mt, tP(AGG)1, tY(GUA)1, tG(GCC)5, tS(UGA)4mt
